Compound: POLATUZUMAB VEDOTIN
Species: Homo sapiens
Database: DGIdb

Targets (19):
- TUBB2A (tubulin beta 2A class IIa): inhibitor; ChEMBL
- TUBB (tubulin beta class I): inhibitor; ChEMBL
- TUBA3E (tubulin alpha 3e): inhibitor; ChEMBL
- TUBB4B (tubulin beta 4B class IVb): inhibitor; ChEMBL
- TUBB6 (tubulin beta 6 class V): inhibitor; ChEMBL
- TUBA1C (tubulin alpha 1c): inhibitor; ChEMBL
- TUBB8 (tubulin beta 8 class VIII): inhibitor; ChEMBL
- TUBB3 (tubulin beta 3 class III): inhibitor; ChEMBL
- MYC (MYC proto-oncogene, bHLH transcription factor): PharmGKB
- BCL2 (BCL2 apoptosis regulator): PharmGKB
- TUBB4A (tubulin beta 4A class IVa): inhibitor; ChEMBL
- CD79B (CD79b molecule): antibody, binder; ChEMBL, GuideToPharmacology, TTD
- TUBB2B (tubulin beta 2B class IIb): inhibitor; ChEMBL
- TUBA1A (tubulin alpha 1a): inhibitor; ChEMBL
- TUBA3C (tubulin alpha 3c): inhibitor; ChEMBL
- TUBA1B (tubulin alpha 1b): inhibitor; ChEMBL
- BCL6 (BCL6 transcription repressor): PharmGKB
- TUBA4A (tubulin alpha 4a): inhibitor; ChEMBL
- TUBB1 (tubulin beta 1 class VI): inhibitor; ChEMBL
